Organism: Pseudomonas aeruginosa PAO1
Source: iModulonDB, dataset precise364
Method: independent component analysis of an RNA expression compendium
Expression variance explained: 0.30%

Member genes:
- PA1336: two-component sensor [Signal transduction mechanisms]
- ansB (PA1337): glutaminase-asparaginase [Amino acid transport and metabolism]
- ggt (PA1338): gamma-glutamyltranspeptidase [Cell wall/membrane/envelope biogenesis]
- PA1339: amino acid ABC transporter ATP binding protein [Amino acid transport and metabolism]
- PA1340: amino acid ABC transporter permease [Inorganic ion transport and metabolism]
- PA1341: amino acid ABC transporter permease [Inorganic ion transport and metabolism]
- PA1342: ABC transporter [Amino acid transport and metabolism]

iModulon: AauR iModulon
Regulator: AauR
Function: D-glutamate transport
Category: Amino Acid and Nucleotide Biosynthesis
Overlap with the known regulon: precision 57%, recall 100%
